# reticulophagy (GO:0061709)

Organism: Mus musculus
Source: miEAA, GO Annotations indirect mature

microRNAs (34):
- mmu-let-7b-5p
- mmu-miR-129-1-3p
- mmu-miR-129-2-3p
- mmu-miR-149-5p
- mmu-miR-15a-5p
- mmu-miR-17-5p
- mmu-miR-181a-5p
- mmu-miR-181b-5p
- mmu-miR-1896
- mmu-miR-19b-3p
- mmu-miR-24-3p
- mmu-miR-26a-5p
- mmu-miR-290a-5p
- mmu-miR-292a-5p
- mmu-miR-297a-5p
- mmu-miR-301b-3p
- mmu-miR-3058-5p
- mmu-miR-3064-3p
- mmu-miR-3064-5p
- mmu-miR-3085-3p
- mmu-miR-3087-3p
- mmu-miR-3110-5p
- mmu-miR-324-3p
- mmu-miR-329-3p
- mmu-miR-3470a
- mmu-miR-34b-5p
- mmu-miR-362-3p
- mmu-miR-377-3p
- mmu-miR-5113
- mmu-miR-5125
- mmu-miR-665-3p
- mmu-miR-692
- mmu-miR-693-5p
- mmu-miR-9-5p
